WDSUB1 (Homo sapiens): relations recorded in curated interaction databases

WDSUB1 interacts with DVL2 (BioGRID) [PMID 34299191]; FBXO25 (BioGRID) [PMID 23940030]; GLRX5 (BioGRID) [PMID 35831314]; PRKN (BioGRID) [PMID 35256949].